presynaptic cytoskeletal matrix assembled at active zones
Homo sapiens, Harmonizome dataset COMPARTMENTS Text-mining Protein Localization Evidence Scores

The specialized cytoskeletal matrix assembled at the active zones of the presynaptic nerve terminal. The cytoskeletal matrix is a proteinaceous structure involved in organizing synaptic events such as immobilisation or translocation of synaptic vesicles, and assembling active zone components. The cytomatrix protein exclusively assembled at active zones, is thought to form a molecular scaffold that organizes neurotransmitter release sites. (Gene Ontology, GO_0048788)

Set type: cellular component
Association: protein-cellular component associations from automated text-mining of biomedical literature
Measurement: association by text-mining

Genes (165):
BSN, GPX5, GPX4, GPX1, CAPZA1, SOD2, CTBP2, CAT, PHF20, HSF4, CACNA1F, UNC13A, LIF, ERC1, GSR, ARHGEF17, AANAT, RIMS1, TOB1, CABP4, PCLO, PDZD11, CTBP1, G6PD, OTOF,
ZNF224, ERC2, KLK4, RIMS2, POLR2I, CPLX3, EFHC2, SYP, ANTXR1, GNG13, KIF3A, RCVRN, TRPM1, CD248, IQSEC2, IAPP, FUS, MMP20, CNOT8, GPR179, COPG1, GRIA4, AMBN, HTRA3, ASMT,
CPLX4, PYM1, AMELX, ENAM, PROZ, EFHC1, TULP1, ALB, APOC2, MPO, PPFIA3, PHF6, PKDCC, GUCA1B, RGS11, IQSEC3, ITGA2, FBLIM1, GCDH, AMELY, MGAM, PPFIA1, CHGA, RD3, REG1B,
ALDH5A1, DNAJC5, GEN1, GNAO1, IQSEC1, VEZF1, ATM, MAGEE1, RPS19BP1, GABRD, UNC13B, GSTA3, GSTA2, GSTA4, GSTA1, CABP2, HAND2, IMMP1L, AVPR2, LRRC4, MAPT, SCN10A, PDP2, FEZF1, FBXW7,
DNAAF10, SLC25A26, SNRNP40, F2, FEZF2, CALB1, VSX2, GRM7, POU4F1, ELANE, NYX, CSF2RA, NTNG2, SYNJ1, SRR, GRM6, SEM1, RHO, OPLAH, RETREG1, TUFT1, GGT1, GIN1, LNX1, MARCHF7,
SLC17A7, DNAH8, HMGCL, TH, ENO2, FBL, HBE1, CHURC1, XYLT1, CS, CADM1, BDNF, PFN2, LIAS, ARFGAP3, SSNA1, KIRREL2, LIN7C, NGEF, RGN, SPAG9, KRT36, PAH, SAG, EPHB3,
S1PR4, CLDN14, CRP, GAST, SFTPA2, DECR1, GSTM2, CD14, EFNA5, EPHA4, MPIG6B, FBLL1, SNN, DBNL, ARR3
